# glutathione disulfide oxidoreductase activity

Organism: Escherichia coli K-12
Source: Gene Ontology annotations
Aspect: molecular function
Evidence codes: IBA biological aspect of ancestor; IDA direct assay

Catalysis of the reaction: 2 glutathione + electron acceptor = glutathione disulfide + electron donor.

Genes annotated directly (3):
- grxB (reduced glutaredoxin 2): enables, IDA PMID:9111025
- grxC (reduced glutaredoxin 3): enables, IBA
- grxA (reduced glutaredoxin 1): enables, IBA

Further genes annotated to more specific terms (1):
gor

Identifier: GO:0015038
Synonyms: glutathione disulphide oxidoreductase activity
Parent terms: is a disulfide oxidoreductase activity
Child terms with annotated genes: glutathione-disulfide reductase (NADPH) activity (1)
